Organism: Homo sapiens
Source: Harmonizome dataset DISEASES Text-mining Gene-Disease Association Evidence Scores
Set type: disease
Association: gene-disease associations from automated text-mining of biomedical literature
Measurement: association by text-mining

Genes (48):
CALD1, CD34, F8, SMTN, SYP, ENO2, TAC1, DES, SDHB, HBA1, HBA2, PGLS, APOD, CHGA, CASK, ANO1, WIPF2, NF1, CLEC3A, CLEC2B, PNMT, NEFH, CLEC10A, CLDN5, TP53,
CD68, B3GAT1, MUC6, GFAP, MB, SDHD, MYH11, CDKN1C, VIM, MAG, CTSK, KRT14, NCAM1, KRT8, MLANA, MUC2, KRT5, MUC5B, KRT20, BCL2, MUC1, KRT7, DNTT

Set: glomus tumor
A hemangiopericytic tumor that is a mesenchymal neoplasm composed of cells that closely resemble the modified smooth muscle cells of the normal glomus body. (Human Disease Ontology, DOID_2431)
